Relations of Saccharomyces cerevisiae ORC4 in curated interaction databases, through Pathway Commons

ORC4 interacts with CCR4 (BioGRID) [PMID 29158339]; CDC21 (IntAct) [PMID 23851460]; CDC6 (IntAct/BioGRID) [PMID 18647841, 22405012, 23851460, 26456755, 28191893]; HAT1 (IntAct/BioGRID) [PMID 16554755, 17880717]; MCM10 (BioGRID) [PMID 26719337]; MCM2 (IntAct/BioGRID) [PMID 23851460]; MCM3 (IntAct) [PMID 23851460]; MCM5 (IntAct) [PMID 23851460]; MCM6 (IntAct) [PMID 23851460]; MCM7 (IntAct) [PMID 23851460]; NAB2 (BioGRID) [PMID 19840948]; ORC1 (IntAct/BioGRID) [PMID 7585959, 11805826, 12110181, 16429126, 16554755, 17825065 and 10 more]; ORC2 (IntAct/BioGRID) [PMID 11805826, 16429126, 16554755, 17880717, 18647841, 20732327 and 3 more]; ORC3 (IntAct/BioGRID) [PMID 16429126, 16547092, 16554755, 17825065, 17880717, 18647841 and 2 more]; ORC5 (IntAct/BioGRID) [PMID 16429126, 16554755, 17107343, 17825065, 17880717, 18647841 and 4 more]; ORC6 (IntAct/BioGRID) [PMID 16429126, 16554755, 17880717, 18647841, 22405012, 23851460]; PAB1 (IntAct) [PMID 16429126]; SSA1 (IntAct) [PMID 19536198]; SSA2 (IntAct) [PMID 19536198].
ORC4 is in a complex with ORC1 (IntAct) [PMID 14681455]; ORC2 (IntAct) [PMID 14681455]; ORC3 (IntAct) [PMID 14681455]; ORC5 (IntAct) [PMID 14681455]; ORC6 (IntAct) [PMID 14681455].